SAA4 (Homo sapiens): relations recorded in curated interaction databases

SAA4 interacts with CIDEB (IntAct/BioGRID) [PMID 32296183]; COL4A1 (HPRD) [PMID 8995276]; GJA1 (BioGRID) [PMID 35391932]; IGHG1 (IntAct) [PMID 15174051]; KLK10 (BioGRID) [PMID 33961781]; NUDT9P1 (BioGRID) [PMID 16189514]; UBE2U (BioGRID) [PMID 33961781].